Organism: Caenorhabditis elegans
Source: WormEnrichr library Anatomic Associations WormBase 2018
Set type: genes associated with an anatomical structure

Genes (31):
- eps-8 (SAM domain-containing protein;SH3 domain-containing protein)
- dre-1 (F-box domain-containing protein;F-box protein dre-1)
- alx-1 (Apoptosis-linked gene 2-interacting protein X 1)
- egl-20 (Protein Wnt)
- ect-2 (Protein ECT2)
- eor-2 (EOR-2)
- syg-2 (Nephrin;Synaptogenesis protein syg-2)
- lin-12 (lin-12/Notch intracellular domain)
- vav-1 (Protein vav;Protein vav-1)
- dsl-1 (Delta-like protein dsl-1)
- apx-1 (Anterior pharynx in excess protein 1;Delta-like protein;EGF-like domain-containing protein)
- daf-12 (Nuclear hormone receptor HR3;Nuclear hormone receptor family member daf-12)
- cdf-1 (Cation diffusion facilitator family protein 1;Zinc transporter 1)
- plx-1 (Sema domain-containing protein)
- cki-2 (Cyclin-dependent kinase inhibitor domain-containing protein)
- smp-1 (Sema domain-containing protein;Semaphorin-1A)
- sur-2 (Mediator of RNA polymerase II transcription subunit 23)
- let-765 (Protein strawberry notch homolog)
- lin-36 (Protein lin-36)
- egl-18 (Putative transcription factor egl-18)
- lag-2 (Protein lag-2)
- hst-2 (Heparan sulfate 2-O-sulfotransferase hst-2)
- sel-2 (Putative neurobeachin homolog)
- cwn-2 (Protein Wnt-2)
- ZK795.3 (Brix domain-containing protein ZK795.3)
- mom-2 (Protein mom-2)
- egl-17 (uncharacterized protein)
- vang-1 (Vang-like protein)
- eor-1 (C2H2-type domain-containing protein;Zinc finger protein)
- ddb-1 (DNA damage-binding protein 1)
- lin-25 (Protein lin-25)

Gene list: P6.pa(WBbt:0006987)
